# sphingolipid metabolic process

Organism: Saccharomyces cerevisiae S288C
Source: Gene Ontology annotations
Aspect: biological process
Evidence codes: IBA biological aspect of ancestor; IDA direct assay; IEA electronic annotation; IMP mutant phenotype

The chemical reactions and pathways involving sphingolipids, any of a class of lipids containing the long-chain amine diol sphingosine or a closely related base (a sphingoid).

Genes annotated directly (10):
- NCR1 (sphingolipid transporter): involved in, IMP PMID:14970192
- HFD1 (hexadecenal dehydrogenase): involved in, IMP PMID:22633490
- MDM1 (Mdm1p): involved in, IMP PMID:26283797
- TSC13 (trans-2-enoyl-CoA reductase (NADPH) TSC13): involved in, IBA
- CVM1 (Cvm1p): involved in, IMP PMID:35766971
- LCB5 (sphinganine kinase LCB5): involved in, IDA PMID:9677363
- LCB4 (sphinganine kinase LCB4): involved in, IDA PMID:9677363
- SUR2 (sphingosine hydroxylase): involved in, IMP PMID:9556590
- KES1 (oxysterol-binding protein KES1): involved in, IMP PMID:23593226
- DPL1 (sphinganine-1-phosphate aldolase DPL1): involved in, IMP PMID:9334171; IEA

Genes annotated directly: involved in, IEA (8):
ISC1, LAC1, LAG1, LCB1, LCB2, TSC10, YDC1, YPC1

Further genes annotated to more specific terms (29):
ARV1 AUR1 CSG2 CSH1 DGA1 ELO1 ELO2 ELO3 FLC1 FLC2 FLC3 IFA38 IPT1 KEI1 LCB3 LIP1 LRO1 MPO1 ORM1 ORM2 PHS1 SCS7 SKN1 SUR1 SVF1
TLG2 TSC11 YOR365C YSR3

Identifier: GO:0006665
Synonyms: sphingolipid metabolism
Parent terms: is a lipid metabolic process
Child terms with annotated genes: ceramide metabolic process (13); inositol phosphoceramide metabolic process (8); glycosphingolipid metabolic process (4); sphingolipid biosynthetic process (35); sphingolipid catabolic process (5); sphingoid metabolic process (6)
